behavioral response to starvation
Canis lupus familiaris, Gene Ontology annotations

Any process that results in a change in the behavior of an organism as a result of deprivation of nourishment.

Identifier: GO:0042595
Synonyms: behavioural response to starvation
Parent terms: is a response to starvation
Aspect: biological process
Evidence codes: IBA biological aspect of ancestor; IEA electronic annotation

Genes annotated directly (1):
- GALP (galanin like peptide): involved in, IBA; IEA
